Organism: Homo sapiens
Source: ChEA3 tissue library, osteoblast
Content: genes co-expressed with the factor in samples of this tissue

Co-expressed genes (300):
SMCHD1, QKI, VEZF1, SMAD4, INO80, SPIN1, ICE1, NR2C2, KAT6A, PDS5A, SP1, TASOR, NIPBL, ADNP, SIKE1, PXK, CGGBP1, SMAD5, KCTD3, ATXN7L3B, RBFOX2, ZNF354C, RBM12B, SMARCAD1, NSD3,
TIA1, ZNF507, EPC2, DESI2, UBTD2, MED13L, RP11-1277A3.2, NBPF1, EIF4G2, STAG1, SP3, BCAT1, PHIP, PPP4R3A, PBRM1, ZNF678, SETD2, C2CD5, ZBTB14, PAXBP1, ZFHX4, LRRC1, PUM2, SPATA6, CDC42BPA,
AHNAK, MAP3K7, SIX4, DICER1, NSD1, XPO4, TET1, RUNX2, SPECC1L, TRAPPC11, ALG10B, SETD5, GPBP1, KMT2A, LATS1, PGAP1, CDK14, EDRF1, EFCAB10, CTCF, TMEM64, AHCTF1, KLHDC10, TBC1D5, SRGAP2,
CASD1, SMARCA5, WDR82, POT1, EFNA5, GTF2I, BAG5, APPL1, NRIP1, HIP1, BNC2, THAP12, TACC1, BPTF, PKN2, ZNF623, TUT4, DPY19L3, PDS5B, ZNF146, ZNF770, ZBTB33, ADGRA3, ZKSCAN2, PPP4R3B,
PPP2R5E, REV1, TASOR2, EPHB3, MRPS31P5, ECPAS, RAD23B, SMG1, TNKS, UBXN7, RIF1, ZFAND4, HIPK1, HEATR1, KLHL15, ETAA1, FZD1, ANKFY1, TOP2B, ELF2, METTL4, PHF2, N4BP2, FAT4, YY1,
MIOS, LRRC8D, ZSCAN23, HMG20A, ZNF214, ZBTB10, ZBTB26, ZNF322, GABPA, MIDEAS, NBN, MTX3, ZNF521, EP300, APOBEC2, ATF7IP, WDR35, CCDC88A, AUTS2, QSER1, BCLAF1, CMTR2, ARHGAP5, SLC38A2, FBXO11,
XPOT, ARID2, ZZZ3, ZC2HC1A, SNRK, SIX1, PIAS1, TEAD1, RBMS1, ARHGEF12, SLF2, ZMYND11, ARHGAP28, SPAST, CTBP2, PDE7A, KLHL9, ZNF184, ZNF318, CPEB3, MED13, ANKRD18EP, JAK2, ZFTA, PRKD3,
SEPTIN2, TRMT13, PAPSS1, ZNF260, GLI3, SENP1, SCAF8, CNOT6L, WASF1, NAA16, ANKRD50, FBXO21, MARCHF1, FBXW2, POGK, ATAD2B, TMEM43, HEATR6, SENP6, SMARCA2, WIPF1, MIA3, ZNF92, MATR3, NCOA1,
KIF1B, ZNF510, TMEM248, TNKS2, ZBTB34, NF1, MAGI3, ZNF12, LPGAT1, ELK4, KRABD2, VPS36, TBC1D14, ZBED5, RAPGEF2, MED1, ZBTB1, CHD4, PDIK1L, LSM14A, THOC2, RNF38, ZNF608, CTDSPL, SRGAP2C,
ZNF518A, DENND6A, SOBP, THUMPD1, PCDHGA10, MAP3K2, PTP4A2, SIRT1, DNAH10OS, USP24, ZBED3, UBE4A, TBL1X, PUM1, NCOR1, POGLUT3, FAM120A, CFAP97, MSANTD2, KIF27, PPM1A, KRAS, MEX3C, CUL5, ZFYVE16,
ZFP1, HECTD1, ZNF852, OTULIN, TNRC6A, MTMR10, WASF3, TAF1, PTPRG, NKTR, PTPN13, SIAH1, COG3, GPATCH8, ZNF655, MARCKS, ASH1L, SOS2, GAREM1, CILK1, CAND1, RNF150, FAR1, ARHGAP32, TMX3,
SAXO6, RSBN1L, PPP1R15B, UBE3A, SF3B1, SMC5, AC109631.1, CERS6, PGGT1B, TAOK1, KMT2C, ZC3H11A, ZNF436, XPO1, PCDHB18P, FGFR2, ZMYM4, RFX7, AGPS, CXXC5, CSNK1G3, DNAJC27, DCAF10, LTN1, TTC21B

Transcription factor: TCF12 (transcription factor 12)
